SOX4 (Homo sapiens): relations recorded in curated interaction databases

SOX4 interacts with ABCD3 (IntAct/BioGRID) [PMID 35140242]; ACTBL2 (BioGRID) [PMID 33961781]; AKT1 (BioGRID) [PMID 28205554]; APOC3 (BioGRID) [PMID 25969425]; AURKA (BioGRID) [PMID 28205554]; BANF1 (BioGRID) [PMID 25969425]; CALML5 (IntAct/BioGRID) [PMID 35140242]; CAPN15 (BioGRID) [PMID 25969425]; CASP14 (IntAct/BioGRID) [PMID 35140242]; CDKN2A (BioGRID) [PMID 28205554]; CREBBP (IntAct/DIP) [PMID 19234109]; CTR9 (BioGRID) [PMID 25969425]; CUX1 (IntAct/BioGRID) [PMID 35140242]; DACH1 (BioGRID) [PMID 28205554]; ECH1 (IntAct/BioGRID) [PMID 35140242]; EDF1 (BioGRID) [PMID 25969425]; ELAVL1 (BioGRID) [PMID 19322201]; EP300 (IntAct/DIP/BioGRID) [PMID 19234109]; EP400 (IntAct/BioGRID) [PMID 35140242]; EPS15L1 (IntAct/BioGRID) [PMID 27173435]; FILIP1L (IntAct/BioGRID) [PMID 35140242]; FOXH1 (BioGRID) [PMID 25969425]; FZR1 (BioGRID) [PMID 28205554]; GATA3 (IntAct) [PMID 22751141]; GTPBP4 (IntAct/BioGRID) [PMID 35140242].
SOX4 interacts with HAGH (IntAct/BioGRID) [PMID 35140242]; IGF1 (BioGRID) [PMID 25969425]; ITIH1 (BioGRID) [PMID 25969425]; KRAS (BioGRID) [PMID 28205554]; LMNB2 (BioGRID) [PMID 25969425]; MCM2 (IntAct/BioGRID) [PMID 27173435]; MCM4 (IntAct/BioGRID) [PMID 27173435]; MCM6 (IntAct/BioGRID) [PMID 27173435]; MDM2 (BioGRID) [PMID 19234109]; MINPP1 (BioGRID) [PMID 25969425]; MNT (BioGRID) [PMID 25969425]; MRPS12 (IntAct/BioGRID) [PMID 35140242]; MYC (BioGRID) [PMID 28205554]; MYO1B (BioGRID) [PMID 33961781]; NANOGNB (BioGRID) [PMID 25969425]; NF1 (BioGRID) [PMID 28205554]; NF2 (BioGRID) [PMID 28205554]; NSD3 (BioGRID) [PMID 28205554]; PBRM1 (IntAct/BioGRID) [PMID 35140242]; PLD3 (BioGRID) [PMID 25969425]; PLXNB1 (BioGRID) [PMID 25969425]; POLDIP2 (IntAct/BioGRID) [PMID 35140242]; POLDIP3 (IntAct/BioGRID) [PMID 35140242]; PWP1 (IntAct/BioGRID) [PMID 35140242]; RGSL1 (BioGRID) [PMID 25969425].
SOX4 interacts with RHOU (BioGRID) [PMID 26598620]; RP1L1 (BioGRID) [PMID 25969425]; SCNN1G (BioGRID) [PMID 25969425]; SDCBP (BioGRID/HPRD) [PMID 11498591]; SEC16A (IntAct/BioGRID) [PMID 35140242]; SMARCA4 (BioGRID) [PMID 28205554]; SPAG9 (IntAct/BioGRID) [PMID 27173435]; SRSF1 (IntAct) [PMID 19116412]; STK11 (BioGRID) [PMID 28205554]; STRAP (IntAct/BioGRID) [PMID 35140242]; SUPT20H (IntAct/BioGRID) [PMID 35140242]; TADA2B (IntAct/BioGRID) [PMID 35140242]; TAF5 (BioGRID) [PMID 23884650]; TAF5L (IntAct/BioGRID) [PMID 35140242]; TERT (BioGRID) [PMID 28205554]; TFAM (IntAct/BioGRID) [PMID 35140242]; TNNI3 (BioGRID) [PMID 25969425]; TOP3B (BioGRID) [PMID 35748872]; TP53 (IntAct/DIP/BioGRID) [PMID 19234109]; TSC1 (BioGRID) [PMID 28205554]; UBE2I (BioGRID/HPRD) [PMID 16631117]; UBE2M (IntAct/BioGRID) [PMID 35140242]; USP11 (IntAct/BioGRID) [PMID 35140242]; USP15 (IntAct/BioGRID) [PMID 27173435]; USP20 (BioGRID) [PMID 35405623].
SOX4 interacts with WT1 (BioGRID) [PMID 28205554].
SOX4 is in a complex with CTNNB1 (CORUM) [PMID 26841870]; EP300 (CORUM) [PMID 26841870].